Organism: Homo sapiens
Source: miEAA, miRPathDB GO Cellular component mature

microRNAs (24):
- hsa-miR-152-3p
- hsa-miR-7-1-3p
- hsa-miR-3666
- hsa-miR-4295
- hsa-miR-301b-3p
- hsa-miR-130b-3p
- hsa-miR-9-5p
- hsa-miR-30a-5p
- hsa-miR-324-3p
- hsa-miR-19a-3p
- hsa-miR-597-3p
- hsa-miR-19b-3p
- hsa-miR-301a-3p
- hsa-miR-875-3p
- hsa-miR-1249-3p
- hsa-miR-378a-3p
- hsa-miR-124-3p
- hsa-miR-95-5p
- hsa-miR-148a-3p
- hsa-miR-451a
- hsa-miR-4697-3p
- hsa-miR-130a-3p
- hsa-miR-148b-3p
- hsa-miR-7-2-3p

microRNA set: endocytic vesicle
